non-growing cell tip
Schizosaccharomyces pombe, Gene Ontology annotations

A cell tip at which no growth takes place. For example, in fission yeast the cell end newly formed by cell division does not grow immediately upon its formation, and lacks actin cytoskeletal structures.

Identifier: GO:0035839
Synonyms: non-growing cell end
Parent terms: is a cell tip
Child terms with annotated genes: cell cortex of non-growing cell tip (4)
Aspect: cellular component
Evidence codes: IDA direct assay; IMP mutant phenotype

Genes annotated directly (6):
- pmo25 (mo25 family protein Pmo25): is active in, IDA PMID:16325501
- tea1 (cell end marker Tea1): is active in, IDA PMID:26525038; IDA (existence overlaps mitotic G1 phase; existence overlaps mitotic S phase; existence overlaps mitotic G2 phase) PMID:9200612
- mac1 (protein Mac1): is active in, IMP PMID:12206652
- kin1 (MARK/PAR-1 kinase Kin1): is active in, IDA PMID:14596912
- rga6 (Rho-type GTPase-activating protein Rga6): is active in, IDA PMID:26960792
- tea4 (tip elongation aberrant protein Tea4): is active in, IDA PMID:26525038

Further genes annotated to more specific terms (3):
- rgf1 (RhoGEF family guanine nucleotide exchange factor Rgf1)
- dis2 (type 1 serine/threonine-protein phosphatase catalytic subunit Dis2)
- cyk3 (cytokinesis protein Cyk3)
